Set: Decompensated Cardiac Failure
Species: Homo sapiens
Database: Harmonizome dataset DisGeNET Gene-Disease Associations
Link: https://www.disgenet.org/browser/0/1/0/C0581377
Set type: disease
Association: gene-disease associations curated from genetic association studies
Measurement: genetic association by data aggregation from genome-wide association and other genetic association studies

Genes (12):
- SERPINA5 (serpin family A member 5)
- MCAM (melanoma cell adhesion molecule)
- ADRB2 (adrenoceptor beta 2)
- SIRT1 (sirtuin 1)
- CHGA (chromogranin A)
- SLC5A2 (solute carrier family 5 member 2)
- BAG3 (BAG cochaperone 3)
- LGALS3 (galectin 3)
- CDKN1B (cyclin dependent kinase inhibitor 1B)
- AGT (angiotensinogen)
- IGFBP7 (insulin like growth factor binding protein 7)
- TIMP2 (TIMP metallopeptidase inhibitor 2)
